Transcription factor: ZNF780A (zinc finger protein 780A)
Species: Homo sapiens
Database: ChEA3 tissue library, other lower GI
Content: genes co-expressed with the factor in samples of this tissue

Co-expressed genes (300):
PUS7L, ZNF638, USP37, BRWD1, PTPN4, ALG10B, WFDC11, ATAD2B, RANBP2, MON2, ZMYM2, CAPS2, ZNF280D, RP11-536C10.3, ZNF780B, ZNF782, GGNBP1, TRIM33, UBR3, RICTOR, HACE1, ZNF254, DDHD1, ZNF736, AC000367.1,
KANSL1L, CLOCK, ZNF484, ERCC6, TET2, RBM12B, ZNF37A, TPRXL, TPH2, ZNF441, FBXL4, ATR, TRAPPC3L, ZBTB37, PIK3C3, ZNF451, MED13, MCM9, RP11-453N18.1, PGBD2, PCM1, TOGARAM1, PIAS2, RP11-749H20.3, TECRL,
MKLN1, RC3H1, MAP3K1, MTAP, ZNF207, HECTD1, PHF20L1, RALGAPA1, CPLANE1, TAS2R64P, ANGEL2, ASB4, PRDM5, CYB5R4, B4GALNT2, ZNF81, PPIP5K2, LECT2, CHML, CHD1, NHLRC2, DELEC1, KCNV1, UBE3A, NCBP1,
USP34, ZNF594, USP45, ATM, ZNF644, ZNF480, NPAP1, TEX35, IPO11, MLH3, PHC3, CH17-64J14.4, PCNX4, SNX13, ZNF678, MGA, SRD5A1, MATR3, TAS2R19, SMCHD1, RIF1, ATF2, ZBTB44, ICE2, TRIP11,
RELCH, TASOR2, ZNF776, MIB1, SMAD4, MARCHF7, DYNAP, KLHL11, SP3, CEP192, FER, RUFY2, ZNF17, TAS2R15P, RASA1, ZBED6, TAS2R30, KIAA0825, STAG1, HTRA4, RGPD6, IQCF3, ZFX, ATF7IP, ZNF148,
NAA25, WDR7, LRP6, LTN1, ZPBP2, UNC80, DIS3, CLN5, ZNF28, ZNF141, ARID2, TENT2, ZNF571, TASOR, OR11A1, KLHL7, ZNF493, AKR1B15, SMG1, SCAF11, GADL1, RP11-484L7.2, ZMYM4, RLIM, CCDC169,
AKAP11, TMC2, XPO4, AC092881.1, DZIP3, DYNC2H1, ZZZ3, REST, CYP46A1, NIN, PFN1P2, RPRD1A, LATS1, SMAD2, ZNF75D, NUDT13, AQR, IGFL4, PDS5A, AC073052.1, DMXL1, PIK3C2A, FNTA, EFCAB13, ZNF93,
RSPRY1, NF1, DICER1, CREB1, PTAR1, GPATCH2L, RAB11FIP1P1, ZNF519, UBA6, TPP2, ARIH1, MRTFB, RAPGEF6, CFAP69, RC3H2, AL023806.1, PHIP, CPN2, AHCTF1, MFAP3, TRPM7, UBR1, OTULIN, FANCM, EPC2,
VPS54, ERCC6L2, RLF, ZFP28, LNPEP, HAUS6, PPM1D, CDH12P2, SMC6, AC002400.1, ZNF510, PPP6R3, MRPS30, RAD51B, BRAF, TAS2R31, RNF138, PIGN, TMEM106B, ZFYVE16, ZNF420, QSER1, ZNF37BP, UGGT2, N4BP2L2,
G2E3, ATRX, HBS1L, PTEN, DNM3, NSD3, ZNF12, ZDHHC15, ZBTB11, WAPL, CLASP2, BRWD3, MAP4K3, PEX1, UBR5, E2F5, ARFGEF1, ZNF808, ZSCAN30, ZNF41, AC024560.3, ZDHHC21, WRN, MORC3, PTPN20,
SMAD5, WDR36, ZNF292, ZC3H11D, CAPN7, ZNF286A, TRAPPC11, ZNF587B, SP4, SMARCAD1, TRIM23, ZNF670-ZNF695, MPHOSPH9, DNAJB14, DENND4A, ZNF84, RP11-437B10.1, ZNF721, ZNF33A, PTBP2, SCFD1, FAM185BP, ZNF699, CEP85L, KTN1,
ZNF43, SENP6, CFL1P1, NIPBL, AL596220.1, LMBR1, RP11-631M21.7, FBXO38, TPR, TBL1XR1, DYRK1A, ZFAND4, STAG2, ZBTB41, AEBP2, RNF169, TRMT5, FCRL5, VPS8, PARP8, ZNF709, PCF11, ZNF772, DCP2, RBM26
